# NB6

Organism: Homo sapiens
Source: Harmonizome dataset COSMIC Cell Line Gene CNV Profiles
Set type: cell line
Association: gene-cell line associations by copy number variation of gene across cell lines
Measurement: copy number variation by microarray

High copy number (4):
NBAS, MYCN, MYCNOS, CYRIA

Low copy number (1):
- RHD (Rh blood group D antigen)
